GO term: phosphatidylethanolamine binding
Species: Bos taurus
Database: Gene Ontology annotations
Description: Binding to a phosphatidylethanolamine, a class of glycerophospholipids in which a phosphatidyl group is esterified to the hydroxyl group of ethanolamine.
Identifier: GO:0008429
Parent terms: is a phospholipid binding
Aspect: molecular function
Evidence codes: IBA biological aspect of ancestor; IEA electronic annotation

Genes annotated directly (6):
- GABARAPL2 (GABA type A receptor associated protein like 2): enables, IEA; IBA
- GABARAP (GABA type A receptor-associated protein): enables, IBA; IEA
- ANXA11 (annexin A11): enables, IEA
- MAP1LC3A (microtubule associated protein 1 light chain 3 alpha): enables, IBA
- MAP1LC3B (microtubule associated protein 1 light chain 3 beta): enables, IBA
- GABARAPL1 (GABA type A receptor associated protein like 1): enables, IBA
